Transcription factor: STAT5B (signal transducer and activator of transcription 5B)
Species: Homo sapiens
Database: ChEA3 tissue library, pancreas
Content: genes co-expressed with the factor in samples of this tissue

Co-expressed genes (300):
CASC3, LYST, MED13L, IQSEC1, GPIHBP1, SMCHD1, NR2C2, INPP4A, GOLGA1, GIT2, EPB41L2, PREX1, STAT5A, PUM2, STAT3, USP12, KDM1B, CBX7, JAK1, ARNT, MYO5A, RNF169, ITPKB, CBFA2T3, BICRAL,
FRYL, DLG4, RABEP1, PHF8, MLNR, DOCK10, PDE4B, YY1AP1, RAPGEF1, NIPA1, SMAP2, ZCCHC2, KDM7A, WNK1, FAM219A, ZZEF1, SLC29A1, TBC1D8, KLHL14, UBE2O, INTS6L, SWAP70, RFLNB, ATXN1, ACAP2,
SOS1, NR5A1, CHD5, CTR9, RUBCN, ELK4, STK40, POLR2A, NFATC1, ADPRH, PPP1R16B, TMEM26, PDZD4, DENND5A, HORMAD1, TLN1, CEP120, NCOA1, STRN, BCL6, BCL6B, P2RY8, FYCO1, RASSF5, GIPC3,
ZEB1, EOMES, TAOK1, LPIN2, SMCR8, DCAF1, ANKFY1, RNF38, MSL2, TBC1D2B, AC013264.1, BCOR, SPATA31F1, MECP2, MBD2, GNA13, DCTN1, RP11-126O22.3, BAHD1, SIK3, ARHGEF6, BCL2A1, RPL23AP42, USP34, SAP30L,
ESX1, RNF216, GAB3, SYNPO, PPP1R9B, DPY19L2P5, UBR4, TMCC2, SENP6, HEATR5B, ZNF318, UBE4B, RAB8B, AKT3, ASXL2, PDS5A, CYFIP2, FNBP1, UBP1, SOX18, MARCHF8, JAM3, UBR5, HDAC4, RAB6B,
CBL, ZNF831, RP11-250H24.2, USP24, LRRC8C, CA8, MAN2A2, SIN3A, ZNF592, FBXO10, RASSF3, RET, GIMAP5, EPS15, RP11-126O22.10, NEK4, RP11-126O22.7, DCLK2, PLEKHG2, GRAMD4, HUWE1, KIAA0513, RP1-302G2.5, MEF2C, UBR2,
LDLRAD4, STX11, ZBTB40, ABR, HIPK3, CALCOCO2, USP32, ANKRD13A, PIK3R5, BCL2, ZBTB4, H3P4, SFMBT2, GIMAP6, ATF2, DOCK2, IL16, NIN, ZNF106, PRR35, HECA, ARHGEF12, NACC2, FAM13B, PIK3CD,
ARFGEF1, RP11-145E5.5, RGL4, RABGAP1, ARHGAP31, TAF1, CCP110, SPIDR, USP31, CYP4F22, TBC1D1, ZCCHC7, CTB-133G6.1, EPB41, KIF1A, CRYAA, TASOR, SASH3, TRAPPC10, BIRC2, GRK3, SCMH1, DCAF17, LCP2, ARHGAP9,
RP11-126O22.8, SUPT5H, HIVEP2, TRIO, LHX6, SH2D3C, PRPF8, GAB2, IKZF1, MYCBP2, RASSF2, PIKFYVE, IGF1R, MSN, TBX21, RP11-126O22.2, PPP1R21, ERG, LLNLR-304A6.2, VPS8, DMXL2, GNB4, GSE1, GIMAP8, EXOC2,
ARHGAP25, ZFR, UBTF, MTMR3, TRAF3IP3, HECTD4, AKNA, PPP3R1, CYTIP, GRAP, ZBTB11, UBASH3A, SHOC2, GVINP1, PRKACB, ZNF780B, HABP4, RBL2, TAGAP, TXLNB, PCMTD1, SPTB, STOM, ANKRD40, GIMAP7,
ARHGEF11, PTPN22, SIRT1, RP11-561N12.5, APBB1IP, PHC3, DOCK8, MEOX2, FOXO1B, RP11-126O22.9, UBXN7, IL2RB, AGO4, HERC1, WAS, CSF2RB, FAM78A, PI4KA, ACTR2, EIF4G3, SLA, CD48, RNF20, C19orf38, PTPRC,
WASHC2C, RAB2B, C1orf162, ATM, VPS54, USP48, GNB1, GIMAP4, RP11-126O22.11, PRKACA, NKG7, CD53, KCNQ5, ZBTB5, TRAK2, PTPRCAP, CD3E, TCP11L2, RP11-496I2.8, GIGYF2, UBQLN1, LRFN1, CD247, FBXW11, MIER1
